Gene list: KYSE-150
Species: Homo sapiens
Database: Enrichr library DepMap CRISPR GeneDependency CellLines 2023
Set type: genes whose CRISPR knockout reduces the fitness of a cancer cell line
Resource: https://depmap.org/

Genes (247):
AARS2, ABCB1, ABHD11, ABRAXAS1, ACACA, AMY2A, ARF6, ARHGEF7, ARMC10, ARMC5, ASS1, ATP2B1, ATP5MC1, ATP5ME, ATP5MG, ATP5PF, ATP6V0E1, ATXN10, BARD1, BAZ1B, BET1, BIRC6, BMF, BRCA2, BRIP1,
C17orf58, C18ORF21, C9orf78, CALN1, CAND1, CAPRIN1, CASTOR2, CCDC184, CCDC51, CCL26, CDC25A, CDCA3, CDK6, CEP97, CIT, COA7, COG2, COQ2, COX11, COX18, COX8A, COXFA4, CUL2, CWC25, CXADR,
CXCL1, CYB5B, CYC1, DDX28, DNAJC19, DNAJC30, DNLZ, EAF1, EEF1A1, EFR3A, EIF1AY, EIF4H, EMC4, ENO1, ENSA, EPOP, ERAL1, FAM50B, FARS2, FBLIM1, FCGR1A, GALNT17, GARIN4, GCSH, GET1,
GFOD2, GGTLC1, GOLGA8N, GOLGA8R, GOLT1B, GRM3, GRSF1, H2AC7, HEPACAM2, HEXIM1, HIP1, HK2, HNRNPF, HSD17B12, HSPA13, ICE2, IDH3A, IGLON5, IMMT, INTS4, JAZF1, JUN, KATNB1, KIF14, KRT8,
KRTAP21-1, LAMTOR4, LCE1F, LCE2C, LCE3A, LCMT1, LDLR, LGALS9B, MBTPS2, MED10, MED19, METTL17, MIOS, MPZL1, MRPL1, MRPL14, MRPL16, MRPL2, MRPL24, MRPL3, MRPL44, MRPL46, MRPL50, MRPL54, MRPL58,
MRPL9, MRPS6, MT1H, MT2A, MTRF1L, MTX2, MZT2A, NCKAP1, NDUFA13, NDUFA8, NDUFB6, NFE2L3, NGRN, NPM1, NSUN4, OR1E2, OR4B1, OR4C46, OR6C6, OR7G2, OR9G1, PALB2, PARS2, PDCL3, PDZK1IP1,
PEX1, PFDN4, PHGR1, PIK3CA, PITRM1, PMVK, POLR1G, POM121, PON2, PPA2, PRKACA, PRORP, PTGER3, PTMS, RAB35, RAB6A, RABGEF1, RCC1L, RFWD3, RMI2, RNF11, RNF168, RPE65, RPL13A, RPL15,
RPL21, RPL23A, RPL35A, RPL36A, RPL6, RPL7L1, RPP25L, RPS10, RPS2, RPSA, RPUSD4, RRAGC, RRN3, SCG5, SFTA2, SGCE, SIGLEC11, SLC25A5, SLC3A2, SLC4A7, SLC7A5, SLIRP, SMG1, SNRPA, SNRPD3,
SPATA31A3, SPINT1, SPRR1B, SREBF1, SRI, SSBP3, STAG2, STARD7, STIP1, STRIP1, STX4, STXBP3, SYNCRIP, TADA2B, TAF6L, TAFAZZIN, TBL2, TIMM8A, TLN1, TMCO6, TMEM11, TMEM230, TMEM242, TMEM270, TMSB10,
TNPO1, TP53BP1, TRMT10C, TWNK, TYW1B, UBA6, UBE2V1, UBIAD1, UQCR10, VMA21, VTI1B, WARS2, WDR36, WDR70, XRCC2, YME1L1, YWHAG, YWHAZ, ZFC3H1, ZNF236, ZNF511, ZNF658
